PMC6322547 F1
Homo sapiens, Enrichr library PFOCR Pathways 2023

Study: PMC6322547
Set type: genes read from a pathway figure of a published paper
Resource: https://pfocr.wikipathways.org/

Genes (20):
SLIT3, FES, BOC, SHH, BMP7, MET, ROBO2, CDC42, BMPR2, ILK, FYN, RGS3, SEMA7A, CXCL12, SLIT2, WNT4, GDF7, DCC, RYK, SMO
